# ZBTB14 (zinc finger and BTB domain containing 14)

Organism: Homo sapiens
Source: ChEA3 tissue library, breast
Content: genes co-expressed with the factor in samples of this tissue

Co-expressed genes (300):
ARMC8, SAXO6, PRUNE1, NXT2, KIF2A, DCLRE1A, TLK1, LYPLAL1, PGRMC1, ELOVL7, NCOA4, OST4, NT5C3A, MED12L, SH3BGRL2, TM6SF1, SSX2IP, MLH3, MAX, SNAP23, CLEC1B, AL078584.1, SLFN14, MOB1A, VAMP7,
CRBN, CNST, AC007906.1, CXCR2P1, RAB4A, BANK1, PIP4P2, ACRBP, DAPP1, GRAP2, P2RY12, GUCY1B1, MORC1, THEM5, NAT8B, ARMC3, RAB37, ALOX12, PPBPP2, LGALSL, GP1BA, PTP4A2P2, RGS6, LY6G6F, CMTM5,
NT5M, PAIP2, RRM2P3, RP11-578F21.9, CMTM2, GLYATL1P2, RP11-1180F24.1, XK, GLYATL1P1, EFHC2, PF4, PIP4K2A, TRIM40, AGBL5, TNFSF4, BIN2, P2RX1, RGS18, GET1, TREML1, GATA1, RP11-142C4.5, PLA2G12A, ENKUR, HACD4,
PPBP, PTCRA, CLEC12A, MTRNR2L7, GABARAPL2, NFE2, TSPAN33, CFAP161, ZMYND12, NPL, MPIG6B, GSTA6P, CCT6A2P, SELP, ANKDD1B, FAM81B, MCEMP1, SUCNR1, LY6G6D, ATE1, ASS1P1, DDX11L10, CGRRF1, TRBV28, ARL15,
SNCA, PPM1A, TBPL1, CCDC175, MPP1, SCGB1C1, SMPD4P1, TXNL4B, RGS10, SCGB1C2, AC006116.27, GNG8, MBNL3, LIMS1, AC093616.4, SPX, CABP5, PRIMPOL, TMEM140, ACCSL, GNAZ, MEIS1, MFSD1, RP3-370M22.8, CRYL1,
PLEK, MBNL1, CTD-3214H19.16, HEMGN, PCGF5, RAB33A, SKAP2, XXBAC-BPG32J3.20, ANKRD55, CAVIN2, BBOF1, PDCD10, MFAP3L, TUBB1, RHOBTB1, FRMD3, PCNP, MMRN1, HBQ1, SCFD2, PGBD4P1, DNM3, H1-6, DDX11L9, BEND2,
TRPC2, FGFR1OP2, VN1R110P, PKHD1L1, ZNF271P, BTK, SLC9A9, RAB11A, GFI1B, NCBP2L, RUFY1, C6orf62, EGF, UBE2J1, ZNF438, BEX3, NIPSNAP3B, NDUFA5, GGTA1P, H2AC6, NRGN, PXT1, SVIP, H3P16, MPL,
C11orf21, TAL1, MAP3K7CL, DAMA-236L13.19, NPPA, F13A1, RNF212B, MAGOHB, DAZAP2, E2F6P4, GP9, RCHY1, RP5-1055C14.6, GP6, RP11-206L10.8, DDX11L2, PLEKHA8P1, KIF28P, H2BC9, PTGS1, CARD16, SWI5, RP11-632K20.7, TBXAS1, OR2B6,
PPP1R2P1, AQP10, GNG11, KIAA1586, ZFAND1, SH3BGRL, STMP1, LIMS3, TRBV7-5, NT5C3AP1, LSMEM1, SPANXN4, CGGBP1, RP11-578C11.2, RP11-798K23.5, RP11-142C4.4, AC006116.22, FCER1G, ADIPOR1, TTC33, PF4V1, CTD-3092A11.1, FAM30B, HGD, PRKAR2B,
SMIM5, OR2B2, MYCT1, DCK, GCSAML, P2RY1, TLR5, GP5, H3C10, RSU1, SUSD1, VCF2, NDUFA6, MARCHF2, CTD-3092A11.3, B2M, ARB2A, YPEL5, PVALB, CCT6A3P, WHAMMP2, ERLN, HEXIM2, RIOK3, TZMP1,
TRBV5-4, OSTF1, SEPTIN7, ITGB3, CD244, TSPAN2, RAP1B, CDC42SE2, GCA, FO538757.2, RP11-550F7.1, ARHGAP18, ACP1, EFCAB13, PIP5K1B, CETP, VEPH1, LPAR5, PDE5A, FAM30C, ISCA1, SVBP, RARRES2P4, ASB8, FERMT3,
RSPH14, PDE6H, RNF11, CDH20, RP11-719K4.7, RAB8A, RPL37AP1, AP000580.1, PRKCB, MOB1B, EMC3, DIMT1, CAMTA1, GPR18, SLC35D3, RIT1, MFSD2B, VSIG2, GAS2, ZBTB34, TP53TG3D, NDUFAF4, MYL12A, H2BC16P, BLOC1S5
